OMIM Gene-Disease Associations
Organism: Homo sapiens
Source: Harmonizome
Disease- or phenotype-causing gene mutations for heritable human diseases or phenotypes curated from biomedical publications

## ehlers-danlos syndrome, autosomal dominant, hypermobility type
Genes: TNXB

## colorectal cancer, hereditary nonpolyposis, type 4
Genes: PMS2

## sturge-weber syndrome, somatic, mosaic
Genes: GNAQ

## charcot-marie-tooth disease, type 1a
Genes: PMP22

## complement component 4, partial deficiency of
Genes: SERPING1

## prostate cancer
A male reproductive organ cancer that is located_in the prostate. (Human Disease Ontology, DOID_10283)
Genes: BRCA2

## meningioma, radiation-induced
Genes: MNRI

## hepatocellular carcinoma, childhood type
Genes: MET

## macrothrombocytopenia and progressive sensorineural deafness
Genes: MYH9

## {hepatitis b virus, susceptibility to}
Genes: IFNAR2, IL10RB

## netherton syndrome
OMIM mapping confirmed by DO. [SN]. (Human Disease Ontology, DOID_0050474)
Genes: SPINK5

## paragangliomas 1, with or without deafness
Genes: SDHD

## {macular degeneration, age-related, reduced risk of}
Genes: CFHR1, CFHR3

## precocious puberty, central, 2
Genes: MKRN3

## glaucoma 1, open angle, i
Genes: GLC1I

## acrocapitofemoral dysplasia
OMIM mapping confirmed by DO. [SN]. (Human Disease Ontology, DOID_0050604)
Genes: IHH

## {adiponectin, serum level of, qtl2}
Genes: ADIPQTL2

## [hematocrit/hemoglobin quantitative trait locus 1]
Genes: HCHGQ1

## {ovarian cancer, somatic}
Genes: OPCML

## orofaciodigital syndrome vi
Genes: CPLANE1

## pulmonary fibrosis, idiopathic
Genes: SFTPA2

## immunodeficiency 33
Genes: IKBKG

## lipodystrophy, congenital generalized, type 2
Genes: BSCL2

## adult syndrome
An autosomal dominant disease that is characterized by light pigmentation with excessive freckling, sparse hair involving the scalp and axilla, lacrimal duct stenosis or atresia, onychodysplasia, hypodontia or early loss of permanent teeth, athelia or hypoplastic nipples, and breast hypoplasia, has_material_basis_in a mutation in TP63. (Human Disease Ontology, DOID_0050601)
Genes: TP63

## {systemic lupus erythematosus with hemolytic anemia}
Genes: SLEH1

## corneal dystrophy, fuchs endothelial, 8
Genes: AGBL1

## epilepsy, x-linked, with variable learning disabilities and behavior disorders
Genes: SYN1

## ?neuronopathy, distal hereditary motor, type iic
Genes: HSPB3

## thrombocythemia 3
Genes: JAK2

## leukoencephalopathy, cystic, without megalencephaly
Genes: RNASET2

